Organism: Homo sapiens
Source: Enrichr library Jensen DISEASES
Set type: genes associated with a disease
Resource: http://diseases.jensenlab.org/

Genes (9):
JAG1, HTRA1, MESP2, SRRT, DLL3, EGF, NOTCH4, RBPJ, NOTCH3

Gene list: Cadasil
